Transcription factor: EBF1 (EBF transcription factor 1)
Species: Homo sapiens
Database: ChEA3 tissue library, other lower GI
Content: genes co-expressed with the factor in samples of this tissue

Co-expressed genes (300):
POLR1F, METAP1D, FKBP7, GASK1A, IL15, PLEKHA4, WNT2, HOXA10, PTN, PLPP1, APOD, TLE4, LDB2, GLIPR2, NR2F1, LMO4, PLA2G7, HOXD11, RUNX1T1, NOAZFP, EID1, KLK8, MAP7D3, HAND2, ARL13B,
YAE1, CNRIP1, HPSE2, CXCL13, ADISSP, ASPHD1, CLEC2B, DNAJC12, PINLYP, EMP3, ITGB1BP1, RP11-231P20.6, CDKN2C, FXYD1, FABP5, SERPINF1, NIFK, TAFA5, C1orf54, BRF2, PALMD, APOC1, COPZ2, STAR, GSTA4,
GPX7, TCEAL7, SSR3, CCR10, PPFIA2, IFT52, SOCS2, TCF7L2, RBP1, COX7A1, PPP1R14A, BRINP1, ARL10, SLC2A8, TCEAL1, UTP23, DAAM1, HIKESHI, GFM1, CARD9, SELENOM, PDE4A, PNPLA4, MEDAG, ATP8A2,
HOXA3, AC027612.6, SRRM3, IFI27L2, TMEM196, GSTM5, RAB3IL1, TCEAL4, SMIM10, FBLN7, FGF10, LINC02572, DCUN1D5, RPL22L1, S100A4, GYPC, WNT4, CHIC2, RPRM, CAMLG, CENPO, OSR2, GRIA3, F10, PDLIM2,
CCDC28B, TMEM126B, STARD3NL, SYTL4, RAB7B, PLPP3, KCNK4, TPST1, PLAC9, ZBTB16, PCDHB16, DNAJC18, TMEM218, EBF4, EVA1C, ECM2, OLFML3, FKBP11, S100A3, HHIPL1, ARK2C, PLEKHH2, RORB, EPDR1, DPH5,
PROCR, KCNAB3, RAMP1, IFI16, TRIAP1, KLK6, PRSS21, CLEC3B, C1QTNF1, DTX1, COLEC11, EFHD1, NDN, IFTAP, THG1L, TRAM1L1, APH1B, NOC3L, PDLIM4, SNHG32, ALKBH2, GPR161, RPL37A, EXOSC7, BBS7,
DTWD1, HAAO, TCEANC2, ANKRD13B, LINGO2, MRFAP1L1, CYP21A2, SYT1, DIRAS1, ZNF271P, PRDM6, RGS16, GPX8, PAGE4, MRPL32, ZBED11, RARRES2, REM1, TCEAL3, OMD, TMEM14A, NACAD, GAR1, NRXN2, GARNL3,
TAF7L, LY6E, ISLR, BPIFA2, KIAA1210, CDIP1, SLC25A14, CAVIN3, STRA6, CYP11A1, OSBPL5, RPLP2, FXYD5, C8orf88, ZFAND1, CDADC1, TMEM35A, OSTC, ACSS3, FNDC4, FAM78B, LHFPL3, TGFB1I1, STMN3, C8orf48,
MED30, RBMX2, HPF1, FOXL2, PEMT, PPIC, SSB, PTH1R, RPL36A, IGFBP2, MAGEH1, PAK3, LSM6, SYNGR1, GPBAR1, DPM1, LMCD1, CSDC2, VAMP5, EFS, PRAF2, NT5C3B, ADRA2C, CCDC184, TMC1,
RIOK1, ORC5, UBE2L6, WASF1, RTL8B, C1orf52, ABITRAM, NEFH, TCEAL8, MSL3B, CDO1, CZIB, WASHC3, CFAP36, SNHG33, ANGPTL1, RFTN1, RAB34, FAS, A1BG, BTF3L4, RP11-80H18.3, HTR2A, P3H2, REXO2,
PIGF, MRPL50, DYRK4, NDUFS4, ST6GALNAC4, ALDH1A2, TMEM256-PLSCR3, PRPS2, MRPS14, NKAIN3, SEC61B, GLRX3, ALG5, PLCD1, TBC1D19, MRPS10, RPP40, FAM86C2P, EID3, ZC2HC1A, SAMD11, TSPAN4, FAHD2B, P3H3, RBIS,
RP11-89K11.1, MTHFD2, ADPRM, ELP4, PCDHB14, RBFOX1, LPAR6, FKBP3, PROK1, C11orf58, MYC, PCBP3, SMARCD3, ARHGAP10, BTBD19, FAH, TM2D2, KCNS2, GP1BB, ZNF34, PCDHB3, ARMCX5, TMSB15B, TBX2, COQ3
